Organism: Saccharomyces cerevisiae S288C
Source: Gene Ontology annotations
Aspect: molecular function
Evidence codes: IBA biological aspect of ancestor

Genes annotated directly (3):
- INP51 (phosphoinositide 5-phosphatase INP51): enables, IBA
- INP52 (phosphatidylinositol-3-/phosphoinositide 5-phosphatase INP52): enables, IBA
- INP53 (phosphatidylinositol-3-/phosphoinositide 5-phosphatase INP53): enables, IBA

GO term: inositol-1,4,5-trisphosphate 5-phosphatase activity
Catalysis of the reaction: 1D-myo-inositol 1,4,5-trisphosphate + H2O = 1D-myo-inositol 1,4-bisphosphate + phosphate.
Identifier: GO:0052658
Parent terms: is a inositol-polyphosphate 5-phosphatase activity
